ITK (IL2 inducible T cell kinase)
Homo sapiens, KEA3, GTEx.coexp library

Content: genes co-expressed with the kinase across GTEx samples

Co-expressed genes (299):
TNFSF8 CD101 AOAH NCR1 GBP5 LINC02481 KLHL6 NLRC5 TCF7 KLRK1 DEF6 MXD1 RUNX3 SLAMF6 ADGRG5 KIR3DL2 TXK LINC02325 ATG16L2 GIMAP2 ANXA2R LYN NMUR1 TBC1D10C PATL2
LY9 PTPRE ABI3 FGD3 CTSW LINC00892 FCAR HLA-E BIN2 ZAP70 ARRB2 EOMES CCR5 THEMIS2 PHF12 ZNF394 STK17A RHOH HLA-A FCRL6 VAV1 KCNA3 CARD19 CMTM7 ARHGAP45
HLA-F ZNF80 CXCR4 DENND2D TBX21 HBA2 KLRD1 CCND3 DOCK2 CD160 CTLA4 XCL1 RRN3P2 TRAF3IP3 CNOT6L CYBA PCED1B-AS1 CASP8 HBB GPR171 SAMD3 LSP1 STK17B GZMB ITGB7
FYB1 PTPRCAP KIR2DL1 CD5 ACAP1 GPR174 CTSS DENND1C CD8A PTPRJ SMCHD1 ITGB2 CCDC88C IL27RA PLEK LAX1 CD40LG SP140 INPP5D PARP8 RHBDF2 LINC02273 RASAL3 CERKL KIR3DL1
IL24 IL10RA CARD11 LINC00402 ARHGAP9 TSPAN32 PTPN22 CD300A SNX20 NFKBID PLCB2 NKG7 ICOS CYBB EMB WIPF1 ELF4 HLA-C TNFRSF1B CEACAM3 DOCK8 RAC2 CD3E CYTIP CD69
NINJ1 SP140L PSTPIP1 LCK FCN1 STK10 CD28 GZMM XCL2 ARHGAP25 TMC8 KLRB1 PCED1B PIK3CG MFNG STK4 KLRC4 USF1 TAGAP CD300E TTC24 GRAP2 LCP2 KLRC3 PIK3CD
ANKRD44 UCP2 PILRA MEFV CORO7 TIGIT SH2D1B ITGB2-AS1 SLFN12L GRK2 HAVCR2 CD244 ITGAL DHX34 TGFB1 SYTL3 CD96 CLEC7A HSH2D TMC6 DOK2 ARL4C RNF166 TREM1 SIPA1
GNLY ARHGEF1 SPNS3 LILRB2 CD247 HCAR3 FASLG ARHGAP4 PSMB8-AS1 PRSS57 ZBP1 PRKCH ISG20 PYHIN1 HCST SH2D1A GZMK CD2 CD300LB CCR4 ADAM8 SLA2 KLRG1 ADCY7 WAS
THEMIS IL2RG TCIRG1 RELT GFI1 FLT3LG BCORP1 KLRF1 UBASH3A IL12RB1 ZNF101 SASH3 ARAP1 BTN3A2 FOXP3 IL2RB FXYD5 SCML4 PLAUR CD7 RHOF MYO1G FERMT3 CD6 SHISAL2A
FCGR3A ZNF831 RASGRP2 PRF1 FCMR LTB H1-3 ITGAX GPSM3 UNC13D LAPTM5 C5AR1 GPR132 CD3D LIM2 OSM GTPBP1 CD8B CD84 HBD PARVG GVINP1 HLA-B CRTC2 PIK3R5
SIRPG JAK3 TRAT1 ADGRE5 CD3G ARHGAP30 IL7R CASP1 CDC42SE1 KLRC1 SP110 GZMA LIMD2 MAP4K2 LINC02561 PTPN7 IKZF1 PDCD1 RAB44 GMIP APOBEC3D SH2D2A GRK6 NLRC3 ARAP1-AS2
NCR3 BTN3A1 CACNA1C-AS2 RIN3 LINC00861 ADA2 C11orf21 FMNL1 AKNA PTPRC CD37 TMEM71 GPR18 TMIGD2 MICB LINC00649 KIR2DL3 KIR3DX1 RUBCNL GZMH SIGLEC17P SKAP1 CXCR5 GPR65
